Organism: Homo sapiens
Source: Harmonizome dataset Pathway Commons Protein-Protein Interactions
Set type: interacting protein
Association: protein-protein associations from low-throughput or high-throughput protein-protein interaction data
Measurement: association by data aggregation

Genes (499):
CAPZA1, SF3B3, RBBP4, DRG1, SMC1A, ITPK1, COPB2, FANCI, LRWD1, DIDO1, MED4, ELAVL1, SEH1L, KDM1A, SIN3A, TAF5L, CDC16, CCT5, SEC23A, SRRM1, ABCF1, USP39, SMCHD1, GPS2, EIF4A2,
EXOC2, CDK9, RPL22, CPSF3, EIF2B4, COPG2, RBM45, DDX39B, HSPA12A, SNRPD3, CCT7, PSMD2, XPO5, PARVB, ANXA11, HSP90AB1, INTS3, CPSF7, PICALM, RBM4, MPP2, PARVA, RPL31, SYMPK, ADNP,
PSMD11, PCBP1, ZBTB7C, ANAPC2, VPS33A, RPLP0, KIF21A, CARD10, SEC24C, IQGAP1, HNRNPM, RACGAP1, CHD1L, DDX39A, TMOD3, AKAP8, PARP1, EXOSC10, MVP, UBE2N, POLD1, KNL1, SNX12, PAK4, MYH9,
GTF3C5, STK24, GAPDH, HELLS, HDAC2, HSPA5, HUWE1, ARHGEF1, BRD4, COPB1, CAPG, MED12L, TRIP13, ACTB, EHD1, COPA, ZNF638, ORC2, MAP2K4, NDC80, PCNT, USP10, KIF2C, TUBGCP3, INTS6,
CDC27, DNM1L, PTBP3, YEATS4, DDX19A, GATAD2A, CDC5L, NUDC, EXOC4, RUVBL2, SFPQ, HSP90AA1, RALY, SF3A3, ERCC1, TWF1, MED12, VPS51, RFC4, RPS6KA4, CDC20, TLN2, USP24, CNOT3, SCYL2,
RNF17, MSH6, HNRNPA2B1, PCBP2, MSH2, SRSF1, SPTAN1, RAD50, GOLGB1, SMARCD1, DMAP1, SF3A2, NONO, CCT3, NPM1, TRRAP, CKAP5, DDX42, CNOT10, MTA2, KIF11, ORC3, EEF1A1, SREK1, PPP2R1A,
RUVBL1, VIM, PSMC4, SF3B2, RBM39, NACC1, SRP54, MRE11, DYNC1H1, IPO7, MTREX, ERCC6L, MELK, CHEK1, RFX1, EHMT1, EIF3I, CWC15, MATR3, TSG101, PFKM, NUP107, TPX2, TUBB4B, RCOR1,
ERAL1, TARDBP, GSDME, NELFB, PPM1D, PFKP, NAT10, HDAC1, RNF32-DT, PELO, EIF3G, DOCK8, EIF2S3, COPG1, EIF4A1, SNAPC4, NUDT21, TUBB, RBMX, KIF4A, CLINT1, UBE2M, DDX5, TIAL1, PRPF8,
SMARCE1, SMARCC2, MYBBP1A, DYNC1LI2, HAUS7, CPSF2, MACF1, PRKDC, BRD2, RPS13, CTNND1, U2AF1, HSPB1, RAD18, DOCK5, PLEC, SNRNP200, PRPF3, SMN2, DSP, CNOT1, ZC3HC1, SEPTIN9, SUMO1, SSUH2,
YLPM1, HSPA8, ARFIP1, MTA3, PLK1, RTCB, STAB1, SHC1, PSMC1, DDB1, ACTL6A, ARGLU1, GULP1, DCTN2, DDX41, PSMC5, LRRC40, DTYMK, EIF4G2, RXRB, DDX17, EIF4A3, MYO15B, BID, CNOT12,
SRP68, PLRG1, UBE2S, SNRNP40, NSUN5, RPL24, SCAF8, HDLBP, SCRIB, SNX2, LMO7, HNRNPH1, GTPBP1, INTS1, PRPF6, FHOD1, XRN2, GEMIN4, RANBP2, WRNIP1, U2SURP, PTBP1, ROCK2, DYNC1LI1, CHERP,
ARID1A, KPNA2, FERMT1, PSMD12, NUP155, KANSL1, UNC45A, AURKB, EXOC7, SMARCC1, TPR, NCAPD2, FAF1, EIF5B, TUBA1C, SPTBN1, VPS36, RFC2, LIMS1, TRAP1, PHGDH, RANGAP1, DEPDC7, ARCN1, FANCD2,
VPS33B, PSMC2, GMPS, RBBP5, TNPO1, CCT2, CUL1, THRAP3, U2AF2, SNW1, LRRC1, BTAF1, SFI1, SF3A1, SRSF4, THAP1, PRCC, ETF1, NRG1, WDR33, MAP7, HSP90B1, PRPF19, ABCF3, HBS1L,
ILF2, SMC3, SNRNP70, ETV6, NIBAN2, UBA5, CDC73, PTBP2, SENP3, DNM2, IPO9, SMC4, ACTR2, PSMC6, DIAPH1, TNFAIP2, GNB3, HIC2, SMARCA5, USO1, GTF2I, PSMD3, AHNAK, SNRPD1, CCT8,
NFKB2, ANLN, BUB3, INTS8, NIPBL, HNRNPK, PPP1CA, EFTUD2, NBN, SART1, KHDRBS1, MDN1, HNRNPC, GCN1, FEN1, SPEN, DDX3X, TMPO, ARHGEF2, LAS1L, RBM17, SRSF7, HNRNPF, STAT3, HNRNPU,
RBBP7, HSPA6, CCNB1, CCT6A, CSE1L, TAF15, TUBA4A, TRIM28, GNAS, PSTPIP2, BRD8, OXSR1, AP1B1, PSMD1, EIF3B, ELP1, TLN1, DNAJA1, BAZ1A, BRD7, UPF1, UBN1, NCOR1, SETX, DDX19B,
YWHAE, TUBGCP2, MAD1L1, BUB1B, TCP1, RNF130, SF3B1, TANC2, PPFIA1, PDLIM7, ANAPC1, IPO5, UBL4A, BCLAF1, POLR1C, ELF2, PRP4K, EWSR1, RIF1, SMARCAD1, UPF2, COPS5, MED16, CTNNA1, CDC23,
GTF3C2, DDX6, ANXA7, PKN2, CHD8, AFG2A, SMC2, SUGT1, DDX47, PSMD13, GEMIN6, POLR3E, EXOC5, SNRPA, BUB1, SNRPA1, SRP72, RBM7, EPB41L3, UMPS, PUM1, NSF, PSMC3, SMARCB1, TRIM21,
LENG9, NUP93, TUBGCP4, NF1, POLR3D, NCAPH, FUS, KPNB1, ECT2, LMNA, RFX5, RFC5, RPS6KB2, CLASP1, RPL13, CCT4, HIP1R, TRUB1, TUBG1, HLTF, TRMT1L, EPS8L2, RAVER1, HIRA, STAG2,
EDC4, CDKN2AIP, ENAH, SNRPE, HSPD1, SUPT16H, UCHL5, EIF2D, EPPK1, BZW1, TBL1XR1, EHD4, ANAPC7, MAP2K7, RFC3, NUF2, SHROOM3, MARK2, BCAS2, ACTR1A, WDR18, PNN, CSTF3, FASN

Set: MAGEE2
melanoma antigen family E2. This gene encodes a member of the E subfamily of MAGE (melanoma antigen-encoding gene) gene family. The gene is intronless and the encoded protein has two of the MAGE domains which are characteristic of MAGE family proteins. [provided by RefSeq, Sep 2011] (NCBI Entrez Gene Database, 139599)
Link: http://www.ncbi.nlm.nih.gov/gene/139599
